Organism: Homo sapiens
Source: ChEA3 tissue library, upper GI
Content: genes co-expressed with the factor in samples of this tissue

Co-expressed genes (300):
CTD-2528L19.3, RP11-644F5.17, AC008280.1, RPL7P31, PPIAP11, KIF4B, RP11-218F4.2, ID2, RBMX2P5, HNRNPCP1, RP13-1032I1.10, PFN4, AC093716.1, AC004692.5, RPS3AP43, CCN2, RPL7P10, RPS29P6, RP11-278C7.1, RP11-113A11.1, ZNF582, SUMO2P17, PIWIL1, CH17-296N19.1, DLGAP5,
USP2, OR6R2P, CSMD2, IGLL3P, RAD51AP1, PMS2P7, CMTM1, RP11-369G6.2, RP11-90P5.1, RPL36P4, TMEM150B, ARHGAP19, ZNF491, RP11-402J6.3, DIAPH3, ANKRD20A18P, RP11-1134I14.2, HMGB2, CTA-351J1.1, SPC24, RP11-226L15.1, ESRRAP2, CYP2J2, AC108938.5, PARS2,
ITFG2, ZNF354C, RDM1, CTD-2116N17.1, GOLGA6A, RP11-548K23.11, QTMAN, GADD45B, RP11-603J24.9, PSRC1, PRR13P5, PNPLA5, SERPINB8, TICRR, SRFBP1, PMS2P5, TNFAIP6, ANP32E, GAS2L3, MAGOHB, AC008065.1, OSBPL11, RPL23AP19, SCN1A, SLC2A8,
NUF2, STAC2, RP11-34P13.15, PHOSPHO2, METTL15P1, CYRIA, BIRC5, SCLT1, RP3-382I10.7, TMEM203, RPL23AP41, CDKN2C, RP11-796G6.1, COQ2, PTMS, ABCG2, RPL22L1, RP5-1118D24.2, AC243687.1, LRR1, RPL21P23, RUMY1, RP11-768G7.1, TMEM156, PARPBP,
RP11-452G18.2, SPESP1, RPS24P13, AC083873.4, EME1, QSER1, AC018463.5, RP3-375P9.2, RPL13AP20, SLC25A42, AC087650.1, TMEM140, RP11-255H23.2, H4C3, ERCC6, TOP2A, C21orf58, DCP2, H3P44, H1-3, ASPM, DHX35, ZSCAN26, FOXI3, CDC20,
USP51, MLX, MYBL1, CH17-264B6.3, UBE3D, CDCA2, HSP90AB3P, BARX1, HSP90B2P, KNL1, DCAF16, UBE2T, ADAM28, MITF, ERMN, SYCE2, UBE2Q2P2, CENPW, CH17-270A2.2, CMSS1, RPEL1, SLC24A1, ITGA4, AHR, RACGAP1,
CENPL, CKS1B, RUMY3, CTD-2651B20.4, SNX14, KNSTRN, ANKRD6, USP9YP3, METTL4, COX6B2, PEX6, PTTG1, UBE2C, CLCC1, RTEL1-TNFRSF6B, TSEN15, ZCCHC18, CENPA, TDRD3, PIP5K1B, TFR2, BAMBI, TSPAN12, SAP30, EXOC2,
KLF2, ZNF574, BMP1, ADAMTS6, ID3, RPS27AP1, SLIT3, AMOT, GPR20, CCN1, INTS8, NACA3P, AKR1D1, SDHAF2, AADAT, ETV2, CCDC18, C9orf40, ZC3HC1, TMIGD2, RP11-717K11.2, R3HDML, ARL5B, APIP, PGBD1,
ADAMTS7, RBSN, DCAF15, COPS7B, BTD, ELOCP32, MIA2, MED23, MIER1, RP11-570J4.1, RP11-287J9.1, NDUFAF4P1, TOMM20P4, PRELID1P1, MTND4P6, RP11-367O10.1, CFAP410, SLC25A15P3, DUTP6, CTD-2270N23.1, CCNB1, RP11-382H24.2, MEX3A, CENPF, RP5-966M1.6,
RPL17P51, BTBD6, CNOT4, KCTD17, DNAJB4, AC096949.1, FMO3, DTNB, LZTS2, JUND, GGCX, H2AZ2, HJURP, RP11-168J18.6, POLR3H, FRA10AC1, CDK1, MYBPHL, DEPDC1B, TMEM134, RNF8, CMC2, HAAO, HMGN2, TMEM60,
AC004953.1, SCARF2, HTR2C, SLX9, MELK, ZSCAN10, SPHKAP, RPL12P12, MT2A, ZMYM1, LYPD4, RP11-248C1.3, TIGD7, RP11-170N16.2, ZNF367, FAM76B, SRF, RP11-1223D19.1, RP11-662B19.1, ITGA9, KIF24, AAAS, MTCYBP32, ARPC4-TTLL3, BMS1P4,
AKAP7, HARBI1, ALG1L7P, IFFO1, FNIP1, ZFP2, MZT1, SAR1B, CRHR2, PRC1, TMA16, KIF14, HSP90AA1, OXER1, CCDC107, RMC1, TXNDC2, USP49, ING1, ELMOD2, IL12RB1, SOCS1, SMC4, MICA, H3-3A

Transcription factor: OTX2 (orthodenticle homeobox 2)
